GO term: L-aspartate transmembrane transporter activity
Species: Xenopus tropicalis
Database: Gene Ontology annotations
Description: Enables the transfer of L-aspartate from one side of a membrane to the other. L-aspartate is the anion derived from aspartic acid.
Identifier: GO:0015183
Parent terms: is a acidic amino acid transmembrane transporter activity; is a L-amino acid transmembrane transporter activity; is a C4-dicarboxylate transmembrane transporter activity
Aspect: molecular function
Evidence codes: IBA biological aspect of ancestor

Genes annotated directly: enables, IBA (6):
slc1a4, slc1a5, slc25a12, slc25a13, slc25a18, slc25a22l
